Relations of Homo sapiens PDHA1 in MSigDB transcription factor motif sets, through Pathway Commons

PDHA1 has its expression controlled by AR; NF1.